Organism: Danio rerio
Source: Gene Ontology annotations
Aspect: cellular component
Evidence codes: ISS sequence or structural similarity

Genes annotated directly (1):
- tbx5a (T-box transcription factor 5a): part of, ISS

Further genes annotated to more specific terms (69):
- acd (ACD shelterin complex subunit and telomerase recruitment factor)
- sos1 (son of sevenless homolog 1 (Drosophila))
- hist1h2a10 (histone cluster 1 H2A family member 10)
- si:ch1073-153i20.5 (si:ch1073-153i20.5)
- slc30a8 (solute carrier family 30 member 8)
- ercc3 (ERCC excision repair 3, TFIIH core complex helicase subunit)
- cdc45 (CDC45 cell division cycle 45 homolog (S. cerevisiae))
- si:ch211-113a14.24 (si:ch211-113a14.24)
- macroh2a1 (macroH2A.1 histone)
- pold3 (polymerase (DNA-directed), delta 3, accessory subunit)
- histh1l3 (histone H1 like 3)
- si:ch73-368j24.11 (si:ch73-368j24.11)
- tonsl (tonsoku-like, DNA repair protein)
- hist2h3c (histone cluster 2, H3c)
- si:ch211-113a14.25 (si:ch211-113a14.25)
- si:dkey-261m9.6 (si:dkey-261m9.6)
- si:ch211-113a14.7 (si:ch211-113a14.7)
- shprh (SNF2 histone linker PHD RING helicase)
- si:ch211-113a14.18 (si:ch211-113a14.18)
- hist1h2a4 (histone cluster 1 H2A family member 4)
- si:ch73-368j24.12 (si:ch73-368j24.12)
- si:ch211-103n10.5 (si:ch211-103n10.5)
- ten1 (TEN1 subunit of CST complex)
- pold4 (DNA polymerase delta 4, accessory subunit)
- twnk (twinkle mtDNA helicase)
- rprd1b (regulation of nuclear pre-mRNA domain containing 1B)
- rag1 (recombination activating 1)
- zgc:110216 (zgc:110216)
- zgc:173552 (zgc:173552)
- h1l1 (H1 linker histone-like 1)
- pold2 (polymerase (DNA directed), delta 2, regulatory subunit)
- abtb3a (ankyrin repeat and BTB domain containing 3a)
- hist1h2a5 (histone cluster 1 H2A family member 5)
- si:dkey-23a13.17 (si:dkey-23a13.17)
- rpa1 (replication protein A1)
- si:ch1073-159d7.5 (si:ch1073-159d7.5)
- hist2h3ca1 (histone 2, H3ca1)
- kat6a (lysine acetyltransferase 6A)
- si:dkey-23a13.22 (si:dkey-23a13.22)
- stn1 (STN1 subunit of CST complex)
- hp1bp3 (heterochromatin protein 1, binding protein 3)
- h2ax (H2A.X variant histone)
- si:ch211-113a14.17 (si:ch211-113a14.17)
- si:dkey-108k21.24 (si:dkey-108k21.24)
- gins4 (GINS complex subunit 4 (Sld5 homolog))
- terf2 (telomeric repeat binding factor 2)
- pola1 (polymerase (DNA directed), alpha 1)
- si:dkey-261m9.11 (si:dkey-261m9.11)
- rag2 (recombination activating gene 2)
- rpap2 (RNA polymerase II associated protein 2)
- wdr18 (WD repeat domain 18)
- orc3 (origin recognition complex, subunit 3)
- kat6b (lysine acetyltransferase 6B)
- h2az2a (H2A.Z variant histone 2a)
- ctc1 (CST telomere replication complex component 1)
- si:dkey-108k21.11 (si:dkey-108k21.11)
- si:ch73-368j24.13 (si:ch73-368j24.13)
- si:dkey-261m9.19 (si:dkey-261m9.19)
- h3-3a (H3.3 histone A)
- si:ch211-113a14.15 (si:ch211-113a14.15)
- si:ch73-368j24.5
- unm_sa38659 (un-named sa38659)
- pola2 (polymerase (DNA directed), alpha 2)
- terf2ip (telomeric repeat binding factor 2, interacting protein)
- zgc:114046 (zgc:114046)
- brf2 (BRF2 general transcription factor IIIB subunit)
- zgc:113263 (zgc:113263)
- hist2h2l (histone 2, H2, like)
- tinf2 (TERF1 (TRF1)-interacting nuclear factor 2)

GO term: protein-DNA complex
A macromolecular complex containing both protein and DNA molecules.
Identifier: GO:0032993
Synonyms: DNA-protein complex
Parent terms: is a protein-containing complex
Child terms with annotated genes: telomere cap complex (8); nucleosome (42); replisome (8); DNA replication preinitiation complex (3); pre-replicative complex (2); DNA recombinase complex (2); transcription preinitiation complex (5)
